GO term: asparagine synthase (glutamine-hydrolyzing) activity
Species: Candida tropicalis MYA-3404
Database: Gene Ontology annotations
Description: Catalysis of the reaction: ATP + L-aspartate + L-glutamine = AMP + diphosphate + L-asparagine + L-glutamate.
Identifier: GO:0004066
Parent terms: is a carbon-nitrogen ligase activity, with glutamine as amido-N-donor
Aspect: molecular function
Evidence codes: IEA electronic annotation

Genes annotated directly (2):
- ASN1 (asparagine synthase (glutamine-hydrolyzing) 2): enables, IEA
- CTRG_01846 (putative asparagine synthase): enables, IEA
